Gene group: Carbonic anhydrases (CA)
Species: Homo sapiens
Database: HGNC gene groups
Description: The carbonic anhydrases (or carbonate dehydratases ) form a family of enzymes that catalyze the rapid interconversion of carbon dioxide and water to bicarbonate and protons (or vice versa), a reversible reaction that occurs rather slowly in the absence of a catalyst. The active site of most carbonic anhydrases contains a zinc ion; they are therefore classified as metalloenzymes.  One of the functions of the enzyme in animals is to interconvert carbon dioxide and bicarbonate to maintain acid-base balance in blood and other tissues, and to help transport carbon dioxide out of tissues. References: PMID:41266025.
Identifier: HGNC group 460

Members (18):
CA1, CA15P2, CA5B, CA4, CA11, CA6, CA7, CA2, CA10, CA8, CA13, CA9, CA5A, CA14, CA3, CA15P1, CA12, CA15P3
